Disease: Congenital, Hereditary, and Neonatal Diseases and Abnormalities
Species: Rattus norvegicus
Database: Rat Genome Database disease ontology annotations
Description: Diseases existing at birth and often before birth, or that develop during the first month of life (INFANT, NEWBORN, DISEASES), regardless of causation. Of these diseases, those characterized by structural deformities are termed CONGENITAL ABNORMALITIES.
Identifier: DOID:9004324
Synonyms: Congenital Disorder; Congenital Disorders; Neonatal Diseases and Abnormalities
Parent terms: is a Developmental Disease
Child terms with annotated genes: Sandestig-Stefanova syndrome (1); genetic disease (6725); Fetal Diseases (346); Infant, Newborn, Diseases (747); Congenital Abnormalities (3581)
Further genes annotated only to more specific terms: 7207
Evidence codes: ISO sequence orthology

Genes annotated directly (2):
- Tmprss15 (transmembrane serine protease 15): ISO PMID:11719902
- Mgat2 (alpha-1,6-mannosyl-glycoprotein 2-beta-N-acetylglucosaminyltransferase): ISO PMID:11805078
